GO term: negative regulation of serine-type endopeptidase activity
Species: Mus musculus
Database: Gene Ontology annotations
Description: Any process that stops, prevents or reduces the frequency, rate or extent of serine-type endopeptidase activity.
Identifier: GO:1900004
Parent terms: is a negative regulation of endopeptidase activity; is a regulation of serine-type endopeptidase activity; is a negative regulation of serine-type peptidase activity
Aspect: biological process
Evidence codes: IDA direct assay; IMP mutant phenotype; ISO sequence orthology

Genes annotated directly (3):
- Spink1 (serine peptidase inhibitor, Kazal type 1): acts upstream of or within, IMP (negatively regulates serine-type endopeptidase activity) PMID:20110462; IDA (negatively regulates serine-type endopeptidase activity) PMID:22228629
- Spink2 (serine peptidase inhibitor, Kazal type 2): acts upstream of or within, IDA PMID:21705336
- Spink6 (serine peptidase inhibitor, Kazal type 6): acts upstream of or within, IDA (has input Klk1b5) PMID:24352040

Genes annotated directly: involved in, ISO (4):
Serpina1e, Serpina1a, Serpina1b, Serpina1d
